GOBP_PYRIMIDINE_NUCLEOSIDE_TRIPHOSPHATE_METABOLIC_PROCESS
Homo sapiens, MSigDB 2026.2.Hs, GO biological process

pyrimidine nucleoside triphosphate metabolic process

Exact source: GO:0009147

Members (26):
- DHODH (dihydroorotate dehydrogenase (quinone))
- CTPS2 (CTP synthase 2)
- NME2 (NME/NM23 nucleoside diphosphate kinase 2)
- TYMS (thymidylate synthetase)
- AK3 (adenylate kinase 3)
- UCKL1 (uridine-cytidine kinase 1 like 1)
- NME3 (NME/NM23 nucleoside diphosphate kinase 3)
- CMPK2 (cytidine/uridine monophosphate kinase 2)
- UCK2 (uridine-cytidine kinase 2)
- ENTPD4 (ectonucleoside triphosphate diphosphohydrolase 4)
- NME1 (NME/NM23 nucleoside diphosphate kinase 1)
- NME5 (NME/NM23 family member 5)
- ENTPD7 (ectonucleoside triphosphate diphosphohydrolase 7)
- LINC03106 (long independently transcribed non-coding RNA 3106)
- NME6 (NME/NM23 nucleoside diphosphate kinase 6)
- CAD (carbamoyl-phosphate synthetase 2, aspartate transcarbamylase, and dihydroorotase)
- DUT (deoxyuridine triphosphatase)
- NME7 (NME/NM23 family member 7)
- UMPS (uridine monophosphate synthetase)
- DCTPP1 (dCTP pyrophosphatase 1)
- NME4 (NME/NM23 nucleoside diphosphate kinase 4)
- UCK1 (uridine-cytidine kinase 1)
- CTPS1 (CTP synthase 1)
- DTYMK (deoxythymidylate kinase)
- CDADC1 (cytidine and dCMP deaminase domain containing 1)
- NME9 (NME/NM23 family member 9)
